Organism: Homo sapiens
Source: miEAA, NPInter mature

microRNAs (15):
hsa-miR-124-3p hsa-miR-1257 hsa-miR-1291 hsa-miR-1913 hsa-miR-324-3p hsa-miR-4261 hsa-miR-485-3p hsa-miR-494-3p hsa-miR-506-3p hsa-miR-541-3p hsa-miR-558 hsa-miR-603 hsa-miR-632 hsa-miR-654-3p hsa-miR-663b

microRNA set: GSN
